Organism: Homo sapiens
Source: Enrichr library Rummagene transcription factors
Set type: gene sets mined from supplementary tables of open-access papers
Resource: https://rummagene.com/

Genes (590):
AACS ABCA2 ABCB9 ABHD14A ABHD17A ABHD6 ABHD8 ABLIM3 ABR ACACA ACBD4 ACOT7 ACTR1B ADAM11 ADAM23 ADCY9 ADRA2A ADSS2 AGAP1 AGTPBP1 AKAP1 AMPD2 ANTKMT ANXA11 AP1S1
AP2A2 AP2M1 AP3B2 AP3M2 APLP1 ARFGAP2 ARHGAP22 ARID3B ARPC4 ARPC5L ASNS ASPHD1 ATMIN ATOSB ATP1A3 ATP5MJ ATP6V0A1 ATP6V0C ATP6V1B2 ATP8A1 ATP8B3 ATP9A AVPI1 B4GALT6 BAG1
BAIAP2 BAP1 BBC3 BBLN BCL2L2 BDNF BIN1 BRD3 BRF1 BSCL2 C2CD2 C2CD2L CA11 CALM3 CAMK2G CAMK2N1 CAMKK2 CAMSAP1 CAMTA1 CAMTA2 CARM1 CASP9 CATSPERG CBFA2T2 CBX2
CBX6 CBX7 CCDC85B CCDC9 CCDC92 CCND3 CCSER2 CD83 CDC42BPB CDK5 CDK5R1 CDKN1C CDS1 CELSR1 CELSR3 CEP170B CEP68 CERT1 CHCHD7 CHST1 CHST15 CIRBP CISD1 CLCN6 CLMN
CLN8 CLSTN1 CLSTN3 CLTB COX17 COX7A2L CPEB1 CPNE7 CRADD CRAT CRELD1 CRIP2 CRYZL1 CSNK1G2 CSRNP2 CSRP1 CTBP1 CTNNBIP1 CUTA CYB561 CYLD CYP1B1 CYP26B1 CYP46A1 CYRIA
CYRIB DBP DCXR DDA1 DENND10 DENND10P1 DENND3 DEPTOR DHRS11 DIP2C DIPK1A DKK3 DLG3 DMC1 DNAJB14 DNAJC28 DNM1 DNM3 DOP1A DOT1L DPF1 DPH1 DUSP22 DUSP8 DYNC1H1
DYNC1I1 DYNC1LI1 E2F1 EEF1A2 EEIG1 EFHD1 EFHD2 EFNA3 EFNA5 EFR3A EFR3B EGLN2 EHBP1L1 EHD1 ELMO2 EMX1 ENPP2 ENSA EPB41L1 EPS15 EPS15L1 EPS8L1 ERBB3 ERBB4 ETS2
EZH1 FAM20B FASN FBXL2 FBXW4 FDFT1 FGF12 FKBP3 FKBP4 FKBP8 FN3KRP FOSB FOXRED2 FXYD1 FXYD7 G6PD GAB2 GAB4 GABARAPL1 GABARAPL3 GALT GDPD5 GFOD1 GHITM GIT1
GLRX2 GLS GNAO1 GNAZ GNG3 GNG4 GPD1L GPI GPR137 GPR153 GPX4 GRB2 GSE1 GUK1 HABP4 HAUS7 HCFC1 HCFC1R1 HDGFL3 HECTD4 HECW1 HIPK2 HLF HMCES HMOX2
HPCAL1 HPCAL4 HRAS HSP90AB1 HSP90AB3P HSPA12A HTT ICAM5 ICOSLG IDH3A IFT140 IGFBP6 IKBKG ILRUN INF2 INPP4A INPP5A INSIG1 IP6K1 IP6K2 IQSEC1 IRF2BP1 ISCU ITPKA IZUMO4
JAG2 KCNB1 KCNC4 KCNJ4 KCNMA1 KHK KIAA0232 KIAA0930 KIF3A KIF3C KIF5A KIFBP KLC2 KLF11 KLF5 KLHDC3 KLHL26 KREMEN2 LAGE3 LHX2 LHX6 LIMCH1 LIMK1 LLGL1 LLGL2
LPCAT4 LPIN1 LPIN2 LRP8 LRRC8E LSS LUZP1 LY6E MADD MAN1A1 MAN2A2 MAP1B MAP1S MAP2 MAP2K1 MAP3K10 MAP3K9 MAP4K1 MAP4K2 MAPK1 MAPK11 MAPK3 MAPK6 MAPRE3 MARK2
MARK4 MAST3 MBOAT7 MEF2C MICAL2 MICU1 MLLT11 MMD MMS19 MNT MOAP1 MPHOSPH6 MPP3 MPRIP MRAS MRPL41 MSANTD3-TMEFF1 MSRB2 MTCH1 MTMR9 MYH10 MYL6B MYLK MYO9A NACC2
NAPA NCOA2 NDEL1 NDRG3 NDST2 NDUFB8 NECAB3 NECTIN3 NEFH NFATC1 NHERF1 NISCH NMRK1 NMT2 NPTN NQO2 NR1D1 NR1D2 NR2C2 NR2F6 NR4A1 NR4A3 NRN1 NRSN2 NSMF
NT5DC3 NT5M OAT OLFM1 OPN3 OPTN OSBPL2 OSTF1 OXR1 PACS2 PAIP2B PAK1 PALM PARD6A PARP6 PATJ PC PCNT PCYOX1L PCYT2 PDE2A PDE4A PDE4DIP PDHA1 PDHX
PDP1 PDPK1 PDPK2P PDS5B PDXK PEA15 PER3 PEX11B PGP PHF7 PIAS1 PIN1 PIP4K2B PIP4K2C PIP5K1C PITPNM1 PITRM1 PJA2 PKNOX1 PLEKHB2 PLEKHH3 PLK2 PLPP2 PLPPR2 PMM1
PNMA1 PNPLA2 POLB POLR2A POLR2I PPA1 PPM1H PPP1R13B PPP1R26 PPP3CA PPP3CB PPP4R4 PRKACA PRKAG2 PRKAR1B PRKAR2B PRKCD PRKCE PRKN PRNP PTBP2 PTGDS PTGES2 PTPA PTPN3
PTPN4 PYGB QDPR RAB11B RAB11FIP2 RAB11FIP5 RAB2A RAB3A RAB3B RAB3GAP1 RAB40A RAB40AL RAB40B RAB40C RAB4B RABEP2 RABIF RALB RALGPS1 RAN RASA3 RASGRP2 RASIP1 RASL11B RASSF7
REEP2 RFK RGS20 RHEB RHOBTB2 RIMS3 RNASEH1 RNF126 RNF144A RNF187 RNH1 ROGDI RPS6KA2 RTN2 RUBCN RUNDC3A RUSC1 RWDD2A RXRA RYR1 SAC3D1 SAMD4B SAP130 SARAF SCN1B
SDC4 SEC14L5 SEC61A2 SETD3 SEZ6L2 SGSM2 SH3GLB2 SHANK1 SIRT3 SIX5 SKI SLC12A5 SLC17A7 SLC23A2 SLC25A22 SLC25A28 SLC29A3 SLC30A3 SLC41A3 SLC4A3 SLC50A1 SLC6A15 SLC8A2 SLIT2 SMAD7
SMYD2 SNAPC2 SNED1 SNN SNTA1 SOD1 SPATA2L SPATS2 SPIN1 SPTBN4 SQSTM1 SRD5A1 SREBF2 SRPK2 SSX2IP STAG3 STAU2 STMN1 STUB1 STXBP1 SYNGR3 SYNJ1 SYP SYTL2 TBC1D13
TBC1D17 TBCB TBCC TBCD TCF25 TCFL5 TEF TENT5C TERF2IP TEX2 TFAP2C TIPRL TLE5 TM2D3 TMCC2 TMEFF1 TMEM41B TMEM74B TNNT1 TNS2 TOLLIP TOMM34 TOX TOX4 TRAF3
TRAPPC2L TRIM62 TSC1 TSC22D1 TUBA4A TUBB3 TUBB4B TUFT1 TXN UBE2M UBE2O UBE2Z ULK1 UNC119 UNC13A UNKL UPF2 USP11 USP14 USP25 USP49 USP5 UXS1 VAMP1 VPS4A
WASF3 WBP2 WDR62 WFS1 WNT10B YARS1 YEATS2 YPEL1 YPEL5 YWHAB ZBTB7A ZCWPW1 ZFAND1 ZMIZ2 ZNF580

Set: PMC3435504-msb201237-s2.xls-Supp Table 4b-SP1 SP1
Study: PMC3435504
